Organism: Homo sapiens
Source: ChEA3 tissue library, other lower GI
Content: genes co-expressed with the factor in samples of this tissue

Co-expressed genes (300):
RAPGEFL1, CDC42BPG, TKFC, NHERF4, TMEM253, SFRP5, DQX1, TM6SF2, EPS8L3, PRKCD, FBP1, NGEF, CLDN15, PCK2, PEPD, HECTD3, MGAT4B, DGKQ, PRAP1, ZNF488, IL17RE, MIGA2, SCAMP5, CEACAM18, TMEM82,
DGAT1, ARHGEF16, RETSAT, CDHR2, CTD-2085J24.5, TMEM150B, PLCB3, CES2, KHK, SLC13A2, DHRS11, EXOC3L4, ACSS2, SMPD3, GRAMD4, OSBPL7, PTPRH, TRAF4, LMTK1, TIGD3, SLC5A9, AKR1C3, GPRIN2, SMIM24, MYO15B,
CREB3L3, NR1I2, VILL, MICALL2, CHAD, MYO1A, CYP2D6, GBA2, CAPN13, CKMT1B, SLC51B, NPC1L1, INPP5J, HAPLN4, KCNK5, TPRN, ABCG8, TM4SF5, CYP4F12, CBR1, RAB17, GPT, CPNE6, CASP16P, CIMAP2,
ACO2, HIP1R, SACK1E, CARD10, ACADS, EVPLL, RPS6KA1, ALS2CL, MLXIPL, SLC16A5, ANO9, FABP1, IGSF23, PFKFB4, ANKRD9, TTC7A, SLC46A1, HEBP1, PRR15L, SLC2A5, BEGAIN, NADSYN1, ESRRA, EPS8L2, SLC28A1,
SLC5A11, PPP1R14D, OMP, GUCD1, REEP6, AKR7A3, TMEM132E, CRYL1, DGAT2L7P, AKR1B10, PDX1, CARMIL3, CIDEB, TRIM3, CKMT1A, AL135787.1, CMBL, CYP27A1, NAT8B, LTK, OTOP3, DOT1L, SDHA, SPACA4, NAGS,
MOGAT2, ADI1, SLC25A5, SHMT1, BAIAP2L2, GATA4, AOC1, C1orf115, PHGR1, FBXL6, ACY1, TMEM25, GSDMB, ACOX2, ACY3, MISP, CDK18, CES3, SLC39A4, TNFRSF14, NLRP6, DENND1C, RNPEP, GDPD2, NHERF1,
AQP7, ASPDH, CBLC, ZNF444P1, ELMO3, VDR, RP11-644F5.15, DGKZ, PTK6, KRT20, BAK1, AC004754.3, SLC25A20, ZER1, NHSL3, TMEM54, SLC2A7, ERICH4, ARHGAP27, CCDC63, GGN, OGDH, SGK2, ENTPD6, UBA7,
CHP2, SEPHS2, CC2D1A, KIFC3, STPG3, CDHR5, DHDH, AC027612.4, ENTPD8, GNG13, SLC6A19, SIGLEC12, EFHD2, TMEM74B, ABCG5, CAMK2G, CGN, KRT2, P2RY2, GAK, KIFC2, PLEKHA7, APOBEC1, UNC93B7, TRIM15,
PPP1R16A, GNA11, SDHB, CRAT, YBX2, TREHP1, ACADVL, ZG16, PNLIPRP2, OSGIN1, ANPEP, GGT6, ZFYVE28, KLC4, PRKCZ, ATG4D, AKR7L, CRYBG2, RP11-666O2.5, DOK4, MVP, ITPKA, INAVA, PCK1, CENPVL3,
ELL3, ACTG1P22, MTFR1L, C11orf86, CCL15, SDCBP2, SRC, GEMIN8P4, PLEKHG6, AMN, PRAG1, FUT6, GPR35, AC132008.1, CHST5, MYO7B, MYH14, PTGR1, MMP28, FHIP1B, FAM3B, RASL11A, C2CD2L, AQP12A, CAPN15,
KRT72, ADA, MAB21L4, PARP12, PDXP, DGKA, SCARB1, HTATIP2, ULK3, B3GNT8, DDC, SERPINA12, C1orf226, TSPO2, TRPM4, GPRIN1, MAP3K11, LPIN2, TM4SF4, STAT6, AC098828.3, AC255093.1, ACE, RP11-77K12.7, CTB-60B18.6,
MMP15, FUT3, TMPRSS2, MIR1199, RXFP4, SLC5A1, TJP3, DCAF11, C1QTNF12, GALNT6, ADAP1, AC009014.3, LPCAT4, PKP3, GLTPD2, CEP170B, GUCA2B, MS4A10, GATA5, SEMA6C, CAMSAP3, GMDS, ACSS1, RP11-47A17.2, BRME1

Transcription factor: ZBTB7B (zinc finger and BTB domain containing 7B)
